# carboxylic ester hydrolase activity (GO:0052689)

Organism: Drosophila melanogaster
Source: FlyEnrichr library GO Molecular Function 2018
Set type: genes annotated to a Gene Ontology molecular function

Genes (39):
Hydr1 CG12869 Ace smp-30 PGAP1 Est-6 alpha-Est2 clt regucalcin CG6567 dob bmm CG34448 CG10175 alpha-Est5 CG14717 beta-PheRS sws CG5397 Notum puml CG2059 Pgls Nrt alpha-PheRS
CG1307 Est-P mag Jhe CG17327 Hydr2 CG6414 CG4757 Apt1 Jhedup CG5355 alpha-Est7 Gli CG4382
